negative regulation of entry of bacterium into host cell
Homo sapiens, Gene Ontology annotations

Any process that stops, prevents or reduces the frequency, rate or extent of entry of bacterium into host cell.

Identifier: GO:2000536
Synonyms: negative regulation of bacterial entry into host cell; negative regulation of invasion of bacteria into host cell
Parent terms: is a negative regulation of biological process; is a regulation of entry of bacterium into host cell
Regulates: negatively regulates entry of bacterium into host cell
Aspect: biological process
Evidence codes: IDA direct assay

Genes annotated directly (2):
- ITGAV (integrin subunit alpha V): involved in, IDA PMID:10570297
- KRT6A (keratin 6A): involved in, IDA PMID:23006328
